microRNA set: LPCAT2
Species: Homo sapiens
Database: miEAA, NPInter mature

microRNAs (20):
hsa-miR-130b-3p, hsa-miR-155-3p, hsa-miR-16-1-3p, hsa-miR-199a-3p, hsa-miR-199b-3p, hsa-miR-2115-3p, hsa-miR-302f, hsa-miR-30a-3p, hsa-miR-30b-3p, hsa-miR-30c-1-3p, hsa-miR-30d-3p, hsa-miR-30e-3p, hsa-miR-3163, hsa-miR-33a-3p, hsa-miR-374a-3p, hsa-miR-374b-3p, hsa-miR-421, hsa-miR-4274, hsa-miR-586, hsa-miR-651-5p
